Organism: Saccharomyces cerevisiae S288C
Source: Gene Ontology annotations
Aspect: biological process
Evidence codes: IBA biological aspect of ancestor; IMP mutant phenotype

Genes annotated directly (2):
- PAP2 (non-canonical poly(A) polymerase PAP2): involved in, IMP PMID:18022365
- RRP6 (exosome nuclease subunit RRP6): involved in, IMP PMID:18022365; IBA

GO term: nuclear polyadenylation-dependent antisense transcript catabolic process
The chemical reactions and pathways occurring in the nucleus and resulting in the breakdown of an antisense transcript, initiated by the enzymatic addition of a sequence of adenylyl residues (polyadenylation) at the 3' end the target antisense transcript.
Identifier: GO:0071040
Parent terms: is a antisense RNA transcript catabolic process
